microRNA set: type 3 metabotropic glutamate receptor binding (GO:0031800)
Species: Mus musculus
Database: miEAA, GO Annotations indirect mature

microRNAs (5):
- mmu-miR-1a-3p
- mmu-miR-344e-3p
- mmu-miR-344d-3p
- mmu-miR-410-3p
- mmu-miR-3470a
